# prematurely

Organism: Homo sapiens
Source: Harmonizome dataset GeneRIF Biological Term Annotations
Set type: biological term
Association: gene-biological term associations from literature-supported statements describing functions of genes
Measurement: association by literature curation

Genes (17):
FMR1, MRAP, XPA, PAX5, MTOR, IL6, SLC4A1, FGF2, CNGA1, SIRT1, WIF1, HFE, TNF, PRDM1, MRPL58, TP53, TBC1D4
